# axoneme morphology variant

Organism: Caenorhabditis elegans
Source: WormBase phenotype annotations

Animals exhibit variations in the structure or composition of the microtubule-based fibrillar bundle (axoneme) that makes up the core of the middle part of the cilium (in a pattern of nine doublet microtubules attached to the membrane and a variable number of smaller singlet microtubules occupying the center). In C. elegans, the axoneme microtubules are arranged in a pattern of nine doublets attached to the membrane with seven smaller singlet microtubules occupying the center.

Genes whose perturbation gives this phenotype (2):
- K04F10.2 (Protein KATNIP homolog): (allele) WBPaper00049039
- ttll-11 (Tubulin polyglutamylase ttll-11): (allele) WBPaper00053343

Further genes annotated to more specific terms (7):
- che-13 (Intraflagellar transport protein che-13)
- osm-1 (Intraflagellar transport protein osm-1)
- osm-5 (Intraflagellar transport protein 88 homolog)
- che-3 (Cytoplasmic dynein 2 heavy chain 1)
- osm-3 (Osmotic avoidance abnormal protein 3)
- osm-6 (Intraflagellar transport protein 52 C-terminal domain-containing protein)
- che-12 (Crescerin-like protein che-12)

Identifier: WBPhenotype:0000262
Parent terms: is a cilia morphology variant
Child terms with annotated genes: axoneme short (4); amphid channel axoneme morphology variant (3)
